dTMP salvage
Gallus gallus, Gene Ontology annotations

Any process which produces dTMP, deoxyribosylthymine monophosphate (2'-deoxyribosylthymine 5'-phosphate) without de novo synthesis.

Identifier: GO:0036198
Parent terms: is a dTMP biosynthetic process; is a pyrimidine deoxyribonucleotide salvage
Aspect: biological process
Evidence codes: IBA biological aspect of ancestor

Genes annotated directly (1):
- TK1 (thymidine kinase 1): involved in, IBA
